secretory columnal luminar epithelial cell differentiation involved in prostate glandular acinus development
Mus musculus, Gene Ontology annotations

The process in which a relatively unspecialized epithelial cell acquires specialized features of a secretory columnal luminar epithelial cell of the prostate.

Identifier: GO:0060528
Parent terms: is a glandular epithelial cell differentiation; is a epithelial cell differentiation involved in prostate gland development; part of prostate glandular acinus development
Aspect: biological process
Evidence codes: IMP mutant phenotype

Genes annotated directly (4):
- Foxa1 (forkhead box A1): acts upstream of or within, IMP (occurs in prostate epithelium; results in acquisition of features of duct epithelial cell) PMID:15987773; IMP (occurs in prostate epithelium; results in acquisition of features of secretory cell) PMID:15987773
- Wdr77 (WD repeat domain 77): acts upstream of or within, IMP (occurs in prostate epithelium; results in acquisition of features of epithelial cell) PMID:17032745
- Rxra (retinoid X receptor alpha): acts upstream of or within, IMP (occurs in prostate epithelium; results in acquisition of features of secretory cell) PMID:12183441
- Notch1 (notch 1): acts upstream of or within, IMP (occurs in prostate epithelium) PMID:16360140
